microRNA set: response to carbon monoxide (GO:0034465)
Species: Homo sapiens
Database: miEAA, GO Annotations indirect mature

microRNAs (3):
- hsa-miR-17-5p
- hsa-miR-218-5p
- hsa-miR-211-5p
